choriocarcinoma
Xenopus laevis, Alliance of Genome Resources disease annotations

A placenta cancer that has material basis in trophoblastic cells.

Identifier: DOID:3594
Synonyms: Choriocarcinomas; chorioepithelioma
Parent terms: is a placenta cancer; is a adenocarcinoma; is a trophoblastic neoplasm
Child terms with annotated genes: placental site trophoblastic tumor (2)
Evidence codes: IEA electronic annotation

Associated genes (11):
- pdgfb.L (platelet derived growth factor subunit B L homeolog): marker via orthology, IEA based on PDGFB (Hsa)
- pdgfb.S (platelet derived growth factor subunit B S homeolog): marker via orthology, IEA based on PDGFB (Hsa)
- insr.S (insulin receptor S homeolog): implicated via orthology, IEA based on INSR (Hsa)
- fgf8.S (fibroblast growth factor 8 S homeolog): marker via orthology, IEA based on FGF8 (Hsa)
- insr.L (insulin receptor L homeolog): implicated via orthology, IEA based on INSR (Hsa)
- fgf8.L (fibroblast growth factor 8 L homeolog): marker via orthology, IEA based on FGF8 (Hsa)
- timp3.S (TIMP metallopeptidase inhibitor 3 S homeolog): marker via orthology, IEA based on TIMP3 (Hsa)
- igf2.S (insulin like growth factor 2 S homeolog): implicated via orthology, IEA based on IGF2 (Hsa)
- igf2.L (insulin like growth factor 2 L homeolog): implicated via orthology, IEA based on IGF2 (Hsa)
- timp3.L (TIMP metallopeptidase inhibitor 3 L homeolog): marker via orthology, IEA based on TIMP3 (Hsa)
- pdgfrb.S (platelet-derived growth factor receptor, beta polypeptide S homeolog): marker via orthology, IEA based on PDGFRB (Hsa)

Further genes annotated to more specific terms (2):
- gpc3.L (glypican 3 L homeolog)
- gpc3.S (glypican 3 S homeolog)
